# PAK2 (p21 (RAC1) activated kinase 2)

Organism: Homo sapiens
Source: KEA3, HIPPIE library
Content: binding partners from HIPPIE

Interacting proteins (151):
ABI1, ABI3, ABL1, ACP1, AHCY, AK2, ALPP, ANXA2, APEX1, APP, ARHGAP10, ARHGEF6, ARHGEF7, BRAF, BTF3, CALR, CAPNS1, CARF, CASP3, CASP7, CCDC6, CDC42, CDH1, CKB, CPSF6,
CSDE1, CSNK1A1, CTTN, DOCK2, DST, ECHS1, EEF2, EIF3I, EIF4B, EIF4E, EIF4G1, ELAVL1, EP300, ERP44, FBXO28, FGB, FSD1, FYN, G6PD, GANAB, GDI1, GDI2, GIT1, GIT2, GOT2,
GRB2, GSTM3, HCK, HSPA5, HTT, ICAM1, ILKAP, ISOC1, KIFAP3, KLK3, LCK, LDHB, LIMK1, LPXN, LYN, MAPK1, MAPK14, MAPK3, MCM3, MKNK1, MYC, MYH10, MYL2, MYLK, MYO6,
NCK1, NCK2, NPHP1, NTRK1, NUDC, OCRL, OR10H3, P4HB, PACSIN3, PAFAH1B1, PAK1, PAK2, PCMT1, PDIA3, PEBP1, PFAS, PGRMC1, PIN1, PKM, PLK2, PPM1A, PPM1F, PPP1CA, PPP1CB, PPP2R2B,
PSMA1, PSMA2, PSMB7, PSMD13, PSME1, RAC1, RAC2, RAF1, RAP1B, RHOJ, RIOK2, RIOK3, RPL23A, RPL24, RPL32, RPS6, SCLT1, SCLY, SEPTIN2, SFN, SH3GL2, SH3KBP1, SH3PXD2A, SH3RF1, SH3RF3,
SKP1, SNRNP27, SNX33, SNX9, SOD2, SORBS1, SORBS2, SORBS3, SOX2, SRC, STAT1, SYN1, TGM2, THOC3, TNK2, TRIM28, UBE2R2, UBE2V1, UBFD1, USP47, VIM, YES1, YWHAB, YWHAG, YWHAH,
YWHAZ
